Organism: Homo sapiens
Source: miEAA, NPInter precursor

microRNAs (2):
- hsa-mir-6807
- hsa-mir-32

microRNA set: COPS3
